microRNA set: ASCC2
Species: Homo sapiens
Database: miEAA, NPInter precursor

microRNAs (2):
- hsa-mir-26a-1
- hsa-mir-320a
